Organism: Rattus norvegicus
Source: Alliance of Genome Resources disease annotations
Evidence codes: IEA electronic annotation

Associated genes (1):
- Mme (membrane metallo-endopeptidase): implicated via orthology, IEA based on MME (Hsa)

Disease: Charcot-Marie-Tooth disease axonal type 2T
A Charcot-Marie-Tooth disease type 2 that has material basis in homozygous or compound heterozygous mutation in the MME gene on chromosome 3q25.
Identifier: DOID:0110160
Synonyms: AR-CMT2T; Charcot-Marie-Tooth disease, axonal, autosomal recessive, type 2T; CHARCOT-MARIE-TOOTH DISEASE TYPE 2T; CHARCOT-MARIE-TOOTH NEUROPATHY, TYPE 2T; CMT2T; MME-RELATED AUTOSOMAL DOMINANT CHARCOT MARIE TOOTH DISEASE TYPE 2
Parent terms: is a Charcot-Marie-Tooth disease type 2; is a autosomal dominant disease; is a autosomal recessive disease
